Disease: parapsoriasis
Species: Rattus norvegicus
Database: Rat Genome Database disease ontology annotations
Description: The term applied to a group of relatively uncommon inflammatory, maculopapular, scaly eruptions of unknown etiology and resistant to conventional treatment. Eruptions are both psoriatic and lichenoid in appearance, but the diseases are distinct from psoriasis, lichen planus, or other recognized dermatoses. Proposed nomenclature divides parapsoriasis into two distinct subgroups, PITYRIASIS LICHENOIDES and parapsoriasis en plaques (small- and large-plaque parapsoriasis).
Identifier: DOID:9088
Synonyms: digitate dermatoses; Digitate Dermatosis; Maculopapular Erythroderma; Maculopapular Erythrodermas; Parakeratosis Variegata; Parapsoriases
Parent terms: is a psoriasis; is a Papulosquamous Skin Diseases
Evidence codes: ISO sequence orthology

Genes annotated directly (2):
- RT1-A2 (RT1 class Ia, locus A2): ISO from CTD PMID:16538176
- RT1-CE16 (RT1 class I, locus CE16): ISO from CTD PMID:16538176
